Organism: Homo sapiens
Source: Harmonizome dataset HMDB Metabolites of Enzymes
Set type: metabolite
Association: protein-metabolite associations by manual literature curation
Measurement: association by literature curation

Genes (34):
- PLB1 (phospholipase B1)
- APOC3 (apolipoprotein C3)
- PNLIPRP2 (pancreatic lipase related protein 2 (gene/pseudogene))
- CPT1A (carnitine palmitoyltransferase 1A)
- MOGAT1 (monoacylglycerol O-acyltransferase 1)
- LIPE (lipase E, hormone sensitive type)
- CD36 (CD36 molecule (CD36 blood group))
- APOE (apolipoprotein E)
- MOGAT3 (monoacylglycerol O-acyltransferase 3)
- LIPA (lipase A, lysosomal acid type)
- MGLL (monoglyceride lipase)
- P4HB (prolyl 4-hydroxylase subunit beta)
- MTTP (microsomal triglyceride transfer protein)
- APOA5 (apolipoprotein A5)
- PNPLA4 (patatin like domain 4, phospholipase and triacylglycerol lipase)
- CETP (cholesteryl ester transfer protein)
- APOA1 (apolipoprotein A1)
- APOB (apolipoprotein B)
- PNLIP (pancreatic lipase)
- CPT1B (carnitine palmitoyltransferase 1B)
- SLC27A1 (solute carrier family 27 member 1)
- CPT2 (carnitine palmitoyltransferase 2)
- LIPC (lipase C, hepatic type)
- CEL (carboxyl ester lipase)
- LIPF (lipase F, gastric type)
- DGAT1 (diacylglycerol O-acyltransferase 1)
- CES1 (carboxylesterase 1)
- LIPG (lipase G, endothelial type)
- APOA4 (apolipoprotein A4)
- LPL (lipoprotein lipase)
- PNLIPRP1 (pancreatic lipase related protein 1)
- DGAT2 (diacylglycerol O-acyltransferase 2)
- MOGAT2 (monoacylglycerol O-acyltransferase 2)
- PNPLA3 (patatin like domain 3, 1-acylglycerol-3-phosphate O-acyltransferase)

Gene list: TG(18:1(11Z)/20:4(8Z,11Z,14Z,17Z)/20:3(5Z,8Z,11Z))
Link: http://www.hmdb.ca/metabolites/HMDB49600
